GO term: phospholipid biosynthetic process
Species: Xenopus tropicalis
Database: Gene Ontology annotations
Description: The chemical reactions and pathways resulting in the formation of a phospholipid, a lipid containing phosphoric acid as a mono- or diester.
Identifier: GO:0008654
Synonyms: phospholipid anabolism; phospholipid biosynthesis; phospholipid formation; phospholipid synthesis
Parent terms: is a phospholipid metabolic process; is a lipid biosynthetic process; is a organophosphate biosynthetic process
Child terms with annotated genes: sphinganine-1-phosphate biosynthetic process (1); sphingomyelin biosynthetic process (2); isopentenyl diphosphate biosynthetic process (4); dolichyl monophosphate biosynthetic process (6); trans, trans-farnesyl diphosphate biosynthetic process (1); glycerophospholipid biosynthetic process (110); dimethylallyl diphosphate biosynthetic process (1); dolichol phosphate mannose biosynthetic process (1)
Aspect: biological process
Evidence codes: IBA biological aspect of ancestor; IEA electronic annotation

Genes annotated directly (2):
- fitm1 (fat storage-inducing transmembrane protein 1): acts upstream of or within, IEA | involved in, IBA
- fitm2 (fat storage-inducing transmembrane protein 2): involved in, IBA

Genes annotated directly: acts upstream of or within, IEA (13):
gpam, selenoi, crls1, pisdl, agpat1, selenoi2, cept1, chpt1, cdipt, tmem269, pisd, isyna1, agpat2

Further genes annotated to more specific terms (113):
dgka, pcyt1a, etnk1, mvk, pigb, lpcat3, pigu, mboat7, srd5a3, bpnt1, pip5k1c, pemt, ptdss1, itpkc, pip4k2b, dgkh, ip6k1, dgke, pgap2, sgms1, chkb, abhd8, pcyt1b, tmem150a, pigc,
pigx, pigf, pign, sphk2, mvd, chka, fdps, lipi, pigh, mppe1, ttc7a, pgap1, pikfyve, sgms2, pigg, pigv, pigw, inpp1, tamm41, dgkk, ttc7b, pik3c2a, LOC100491113, pip4k2c, itpka,
pip5kl1, cecr5, ptdss2, pik3ca, piga, pik3cg, mtmr4, pigo, abhd5, pigy, dgkb, pik3c3, mrpl47, dpm2, pgap3, pigp, pigm, LOC100145789, pik3c2g, pgap4, pigl, dhdds, vac14, pmt, idi1,
pi4kb, cds1, pip5k1b, pigq, pip4k2a, pik3cb, cds2, itpkb, bpnt2, pi4k2b, dolk, pcyt2, pik3c2b, slc30a5, uvrag, hdhd5, dgkz, abhd4, pgs1, pld2, pigs, ip6k2, dpm1, mtmr3, nus1,
pigz, impa2, pigk, dgkd, pld1, dgki, pmvk, hycc1, impa1, pi4k2a, arv1, hycc2, pi4ka
